microRNA set: GDP phosphatase activity (GO:0004382)
Species: Homo sapiens
Database: miEAA, GO Annotations indirect mature

microRNAs (249):
hsa-let-7b-5p, hsa-miR-100-3p, hsa-miR-103a-3p, hsa-miR-106a-5p, hsa-miR-106b-5p, hsa-miR-107, hsa-miR-1207-3p, hsa-miR-122-5p, hsa-miR-1234-3p, hsa-miR-1237-5p, hsa-miR-124-3p, hsa-miR-1249-5p, hsa-miR-127-5p, hsa-miR-1285-3p, hsa-miR-130b-5p, hsa-miR-132-5p, hsa-miR-1321, hsa-miR-142-3p, hsa-miR-146a-5p, hsa-miR-146b-5p, hsa-miR-1470, hsa-miR-149-3p, hsa-miR-150-5p, hsa-miR-155-5p, hsa-miR-15a-5p,
hsa-miR-15b-5p, hsa-miR-16-5p, hsa-miR-17-5p, hsa-miR-185-5p, hsa-miR-186-3p, hsa-miR-18a-3p, hsa-miR-192-5p, hsa-miR-195-5p, hsa-miR-1976, hsa-miR-20a-5p, hsa-miR-20b-5p, hsa-miR-214-3p, hsa-miR-215-5p, hsa-miR-222-5p, hsa-miR-223-5p, hsa-miR-2278, hsa-miR-25-5p, hsa-miR-26b-5p, hsa-miR-297, hsa-miR-29a-3p, hsa-miR-29b-3p, hsa-miR-29c-3p, hsa-miR-302a-3p, hsa-miR-302b-3p, hsa-miR-302c-3p,
hsa-miR-302d-3p, hsa-miR-302e, hsa-miR-30a-3p, hsa-miR-30a-5p, hsa-miR-30b-5p, hsa-miR-30c-5p, hsa-miR-30d-3p, hsa-miR-30d-5p, hsa-miR-30e-3p, hsa-miR-30e-5p, hsa-miR-3126-5p, hsa-miR-3135b, hsa-miR-3160-3p, hsa-miR-3180, hsa-miR-3180-3p, hsa-miR-3187-5p, hsa-miR-3190-3p, hsa-miR-3196, hsa-miR-320a-3p, hsa-miR-323a-5p, hsa-miR-329-5p, hsa-miR-331-3p, hsa-miR-335-3p, hsa-miR-335-5p, hsa-miR-346,
hsa-miR-361-5p, hsa-miR-3616-3p, hsa-miR-3617-3p, hsa-miR-3619-5p, hsa-miR-3646, hsa-miR-3649, hsa-miR-365a-5p, hsa-miR-3662, hsa-miR-3688-5p, hsa-miR-372-3p, hsa-miR-373-3p, hsa-miR-374a-3p, hsa-miR-377-5p, hsa-miR-378a-5p, hsa-miR-3924, hsa-miR-3928-5p, hsa-miR-3929, hsa-miR-424-3p, hsa-miR-424-5p, hsa-miR-4251, hsa-miR-4267, hsa-miR-4270, hsa-miR-4291, hsa-miR-4306, hsa-miR-433-3p,
hsa-miR-4433a-3p, hsa-miR-4441, hsa-miR-4454, hsa-miR-4456, hsa-miR-4478, hsa-miR-4487, hsa-miR-4488, hsa-miR-4491, hsa-miR-4510, hsa-miR-455-3p, hsa-miR-4644, hsa-miR-4657, hsa-miR-4684-5p, hsa-miR-4690-5p, hsa-miR-4694-3p, hsa-miR-4695-5p, hsa-miR-4697-5p, hsa-miR-4707-3p, hsa-miR-4728-5p, hsa-miR-4732-3p, hsa-miR-4732-5p, hsa-miR-4739, hsa-miR-4753-3p, hsa-miR-4756-5p, hsa-miR-4761-3p,
hsa-miR-4768-3p, hsa-miR-4768-5p, hsa-miR-4779, hsa-miR-4793-3p, hsa-miR-484, hsa-miR-485-5p, hsa-miR-490-3p, hsa-miR-497-5p, hsa-miR-504-3p, hsa-miR-508-5p, hsa-miR-511-5p, hsa-miR-5189-5p, hsa-miR-519d-3p, hsa-miR-520a-3p, hsa-miR-520b-3p, hsa-miR-520c-3p, hsa-miR-520d-3p, hsa-miR-520e-3p, hsa-miR-520g-3p, hsa-miR-520h, hsa-miR-526b-3p, hsa-miR-541-3p, hsa-miR-548a-3p, hsa-miR-548ad-3p, hsa-miR-548ar-3p,
hsa-miR-548az-3p, hsa-miR-548e-3p, hsa-miR-548f-3p, hsa-miR-558, hsa-miR-567, hsa-miR-5682, hsa-miR-5690, hsa-miR-582-3p, hsa-miR-583, hsa-miR-589-5p, hsa-miR-593-5p, hsa-miR-595, hsa-miR-6075, hsa-miR-6079, hsa-miR-6081, hsa-miR-6086, hsa-miR-612, hsa-miR-6127, hsa-miR-6129, hsa-miR-6130, hsa-miR-6133, hsa-miR-615-3p, hsa-miR-624-5p, hsa-miR-633, hsa-miR-637,
hsa-miR-644a, hsa-miR-6499-3p, hsa-miR-6503-3p, hsa-miR-6510-5p, hsa-miR-6512-3p, hsa-miR-6513-3p, hsa-miR-6514-5p, hsa-miR-6515-3p, hsa-miR-6516-5p, hsa-miR-654-3p, hsa-miR-654-5p, hsa-miR-658, hsa-miR-661, hsa-miR-665, hsa-miR-671-5p, hsa-miR-6720-5p, hsa-miR-6731-5p, hsa-miR-6754-5p, hsa-miR-6758-5p, hsa-miR-6760-5p, hsa-miR-6769a-5p, hsa-miR-6769b-5p, hsa-miR-6771-5p, hsa-miR-6778-3p, hsa-miR-6785-5p,
hsa-miR-6787-3p, hsa-miR-6790-3p, hsa-miR-6797-5p, hsa-miR-6800-3p, hsa-miR-6804-3p, hsa-miR-6806-3p, hsa-miR-6809-3p, hsa-miR-6816-5p, hsa-miR-6817-3p, hsa-miR-6821-3p, hsa-miR-6828-5p, hsa-miR-6830-3p, hsa-miR-6833-3p, hsa-miR-6833-5p, hsa-miR-6838-5p, hsa-miR-6846-5p, hsa-miR-6848-5p, hsa-miR-6849-3p, hsa-miR-6850-3p, hsa-miR-6852-5p, hsa-miR-6856-5p, hsa-miR-6860, hsa-miR-6865-3p, hsa-miR-6871-3p, hsa-miR-6873-3p,
hsa-miR-6873-5p, hsa-miR-6875-5p, hsa-miR-6883-5p, hsa-miR-6884-5p, hsa-miR-7-5p, hsa-miR-7107-5p, hsa-miR-7110-3p, hsa-miR-7153-5p, hsa-miR-761, hsa-miR-766-3p, hsa-miR-7703, hsa-miR-7845-5p, hsa-miR-7851-3p, hsa-miR-7977, hsa-miR-8085, hsa-miR-876-3p, hsa-miR-891a-3p, hsa-miR-891b, hsa-miR-922, hsa-miR-92a-2-5p, hsa-miR-93-5p, hsa-miR-939-3p, hsa-miR-942-5p, hsa-miR-98-5p
